Set: protein depolymerization (GO:0051261)
Species: Caenorhabditis elegans
Database: WormEnrichr library GO Biological Process 2018
Set type: genes annotated to a Gene Ontology biological process

Genes (18):
- aipl-1 (Anaphase-promoting complex subunit 4-like WD40 domain-containing protein)
- ced-3 (Cell death protein 3 subunit p17)
- ced-4 (Cell death protein 4)
- ced-9 (Apoptosis regulator ced-9)
- efa-6 (Exchange factor for Arf-6)
- egl-1 (Programmed cell death activator egl-1)
- F47G4.4 (WD_REPEATS_REGION domain-containing protein)
- F47G4.5 (Katanin_con80 domain-containing protein)
- gsnl-1 (Gelsolin-like protein 1)
- klp-7 (Kinesin-like protein)
- lpin-1 (LNS2/PITP domain-containing protein)
- mei-1 (Meiotic spindle formation protein mei-1)
- mei-2 (Meiotic spindle formation protein 2)
- ric-7 (CRAL-TRIO domain-containing protein;DUF1336 domain-containing protein;uncharacterized protein)
- spas-1 (Spastin homolog)
- twf-2 (Twinfilin)
- unc-60 (Actin-depolymerizing factor 2)
- unc-78 (Actin-interacting protein 1)
